combined oxidative phosphorylation deficiency 12
Mus musculus, Alliance of Genome Resources disease annotations

A combined oxidative phosphorylation deficiency characterized by infantile onset of hypotonia and delayed psychomotor development or developmental regression that has material basis in homozygous or compound heterozygous mutation in the EARS2 gene on chromosome 16p12.2.

Identifier: DOID:0111493
Synonyms: COXPD12; EARS2-RELATED CONDITION; EARS2-RELATED DISORDERS; leukoencephalopathy-thalamus and brainstem anomalies-high lactate syndrome; leukoencephalopathy with thalamus and brainstem involvement and high lactate; LTBL
Parent terms: is a autosomal recessive disease; is a combined oxidative phosphorylation deficiency; is a Leukoencephalopathies
Evidence codes: IEA electronic annotation

Associated genes (1):
- Ears2 (glutamyl-tRNA synthetase 2, mitochondrial): implicated via orthology, IEA based on EARS2 (Hsa)
